Organism: Mus musculus
Source: MSigDB 2026.2.Mm, GO molecular function

Members (264):
Ank, Cdh17, Chp1, Chp2, Clcn3, Clcn4, Clcn7, Ctns, Ghitm, Letm1, Mcu, Mfsd1, Mfsd12, Mfsd2a, Mfsd2b, Mfsd4b5, Slc10a1, Slc10a2, Slc10a3, Slc10a4, Slc10a5, Slc10a6, Slc11a1, Slc11a2, Slc12a1,
Slc12a2, Slc12a3, Slc12a4, Slc12a5, Slc12a6, Slc12a7, Slc12a8, Slc12a9, Slc13a1, Slc13a2, Slc13a3, Slc13a4, Slc13a5, Slc15a1, Slc15a2, Slc15a4, Slc16a1, Slc16a10, Slc16a12, Slc16a2, Slc16a3, Slc16a7, Slc17a1, Slc17a2, Slc17a3,
Slc17a4, Slc17a5, Slc17a6, Slc17a7, Slc17a8, Slc17a9, Slc18a1, Slc18a2, Slc18a3, Slc18b1, Slc19a1, Slc1a1, Slc1a2, Slc1a3, Slc1a4, Slc1a5, Slc1a6, Slc1a7, Slc20a1, Slc20a2, Slc22a1, Slc22a19, Slc22a26, Slc22a27, Slc22a28,
Slc22a29, Slc22a3, Slc22a30, Slc22a6, Slc22a7, Slc22a8, Slc23a1, Slc23a2, Slc24a1, Slc24a2, Slc24a3, Slc24a4, Slc24a5, Slc25a1, Slc25a10, Slc25a11, Slc25a12, Slc25a13, Slc25a14, Slc25a15, Slc25a16, Slc25a18, Slc25a2, Slc25a20, Slc25a22,
Slc25a23, Slc25a24, Slc25a25, Slc25a26, Slc25a29, Slc25a3, Slc25a30, Slc25a31, Slc25a4, Slc25a41, Slc25a42, Slc25a5, Slc26a1, Slc26a11, Slc26a2, Slc26a3, Slc26a4, Slc26a5, Slc26a6, Slc26a7, Slc26a8, Slc26a9, Slc28a1, Slc28a2, Slc28a2b,
Slc28a3, Slc29a1, Slc2a13, Slc2a4, Slc2a8, Slc30a1, Slc30a10, Slc30a2, Slc30a3, Slc30a5, Slc30a8, Slc30a9, Slc32a1, Slc34a1, Slc34a2, Slc34a3, Slc35a1, Slc35b1, Slc35c1, Slc35c2, Slc35d1, Slc35d2, Slc35d3, Slc35e1, Slc35e2,
Slc35e3, Slc35e4, Slc36a1, Slc36a2, Slc36a3, Slc37a1, Slc37a2, Slc37a4, Slc38a1, Slc38a2, Slc38a3, Slc38a4, Slc38a5, Slc38a7, Slc39a10, Slc39a12, Slc39a14, Slc39a4, Slc39a5, Slc39a6, Slc39a8, Slc41a1, Slc41a3, Slc45a1, Slc45a2,
Slc45a3, Slc45a4, Slc46a1, Slc47a1, Slc47a2, Slc4a1, Slc4a10, Slc4a11, Slc4a2, Slc4a3, Slc4a4, Slc4a5, Slc4a7, Slc4a8, Slc4a9, Slc5a1, Slc5a10, Slc5a11, Slc5a12, Slc5a2, Slc5a3, Slc5a4a, Slc5a4b, Slc5a5, Slc5a6,
Slc5a7, Slc5a8, Slc5a9, Slc6a1, Slc6a11, Slc6a12, Slc6a13, Slc6a14, Slc6a15, Slc6a17, Slc6a18, Slc6a19, Slc6a2, Slc6a20a, Slc6a20b, Slc6a3, Slc6a4, Slc6a5, Slc6a6, Slc6a7, Slc6a8, Slc6a9, Slc7a11, Slc7a5, Slc7a6,
Slc7a8, Slc7a9, Slc8a1, Slc8a2, Slc8a3, Slc8b1, Slc9a1, Slc9a2, Slc9a3, Slc9a4, Slc9a5, Slc9a6, Slc9a7, Slc9a8, Slc9a9, Slc9b1, Slc9b2, Slc9c1, Slco1a1, Slco1a4, Slco1a5, Slco1a6, Slco1a7, Slco1a8, Slco1b2,
Slco1c1, Slco2a1, Slco2b1, Slco3a1, Slco4a1, Slco4c1, Slco5a1, Slco6c1, Spns1, Tmco3, Tmem241, Tmem65, Ucp2, Xpr1

Gene list: GOMF_SECONDARY_ACTIVE_TRANSMEMBRANE_TRANSPORTER_ACTIVITY
secondary active transmembrane transporter activity
Exact source: GO:0015291
